mismatch repair
Dictyostelium discoideum, Gene Ontology annotations

A system for the correction of errors in which an incorrect base, which cannot form hydrogen bonds with the corresponding base in the parent strand, is incorporated into the daughter strand. The mismatch repair system promotes genomic fidelity by repairing base-base mismatches, insertion-deletion loops and heterologies generated during DNA replication and recombination.

Identifier: GO:0006298
Synonyms: MMR
Parent terms: is a DNA repair
Child terms with annotated genes: mismatch repair involved in maintenance of fidelity involved in DNA-dependent DNA replication (2)
Aspect: biological process
Evidence codes: IBA biological aspect of ancestor; IEA electronic annotation; ISS sequence or structural similarity

Genes annotated directly (10):
- mlh1 (MutL DNA mismatch repair protein): involved in, IEA; IBA
- mlh3 (MutL DNA mismatch repair protein): involved in, IEA; IBA
- msh1 (DNA mismatch repair protein): involved in, IEA
- msh2 (DNA mismatch repair protein): involved in, IEA; ISS; IBA
- msh3 (DNA mismatch repair protein): acts upstream of or within, ISS | involved in, IEA; IBA
- msh4 (DNA mismatch repair protein): involved in, IEA; IBA
- msh5 (DNA mismatch repair protein): involved in, IEA
- msh6 (DNA mismatch repair protein): involved in, IEA; ISS; IBA
- pms1 (MutL DNA mismatch repair protein): acts upstream of or within, ISS | involved in, IEA; IBA
- rfc1 (replication factor C subunit): involved in, ISS

Genes annotated directly: involved in, IBA (4):
- pcna (proliferating cell nuclear antigen)
- DDB_G0276867 (proliferating cell nuclear antigen family protein)
- rad4 (DNA repair protein Rad4 family protein)
- MYH (A/G-specific adenine DNA glycosylase)

Further genes annotated to more specific terms (2):
rnaseh2a, DDB_G0277705
